Organism: Homo sapiens
Source: Comparative Toxicogenomics Database

Marker or mechanism genes (67):
- ABCB1A: PMID 14706787
- SLC8A3 (solute carrier family 8 member A3): PMID 20888801
- CCR7 (C-C motif chemokine receptor 7): PMID 17181556
- NTF3 (neurotrophin 3): PMID 8635431
- CRH (corticotropin releasing hormone): PMID 7756609
- FOS (Fos proto-oncogene, AP-1 transcription factor subunit): PMID 16696126, 18587450, 18988310, 7984056
- EIF2AK2 (eukaryotic translation initiation factor 2 alpha kinase 2): PMID 16492139
- LAMP2 (lysosome associated membrane protein 2): PMID 19272430
- SLC12A5 (solute carrier family 12 member 5): PMID 20600929
- CCR3 (C-C motif chemokine receptor 3): PMID 19490431
- SSTR1 (somatostatin receptor 1): PMID 18951627
- CCR10 (C-C motif chemokine receptor 10): PMID 17181556
- GRIA2 (glutamate ionotropic receptor AMPA type subunit 2): PMID 19222700
- GAP43 (growth associated protein 43): PMID 10366005
- SSTR4 (somatostatin receptor 4): PMID 18951627
- CCL3 (C-C motif chemokine ligand 3): PMID 19490431
- BECN1 (beclin 1): PMID 19138675
- KCNMA1 (potassium calcium-activated channel subfamily M alpha 1): PMID 18695509
- ABCB1B: PMID 14706787
- CCL2 (C-C motif chemokine ligand 2): PMID 19490431, 20034406
- HSPB1 (heat shock protein family B (small) member 1): PMID 20971094
- GDNF (glial cell derived neurotrophic factor): PMID 12914250, 7854063
- SRC (SRC proto-oncogene, non-receptor tyrosine kinase): PMID 16600505
- CDH2 (cadherin 2): PMID 12125071
- NGF (nerve growth factor): PMID 8635431, 8821376
- ATP2A2 (ATPase sarcoplasmic/endoplasmic reticulum Ca2+ transporting 2): PMID 15288437
- CCR9 (C-C motif chemokine receptor 9): PMID 17181556
- HMOX1 (heme oxygenase 1): PMID 20971094
- TNF (tumor necrosis factor): PMID 18455351
- NOS1 (nitric oxide synthase 1): PMID 20149694
- NTRK3 (neurotrophic receptor tyrosine kinase 3): PMID 8635431
- KCNK5 (potassium two pore domain channel subfamily K member 5): PMID 19220408
- SSTR3 (somatostatin receptor 3): PMID 18951627
- SNTA1 (syntrophin alpha 1): PMID 20886625
- CCR2 (C-C motif chemokine receptor 2): PMID 19490431, 20034406
- EIF2AK3 (eukaryotic translation initiation factor 2 alpha kinase 3): PMID 16492139
- CD40 (CD40 molecule): PMID 18455351
- CNR1 (cannabinoid receptor 1): PMID 19368833
- PNPO (pyridoxamine 5'-phosphate oxidase): PMID 19356691
- MEF2C (myocyte enhancer factor 2C): PMID 18949272
- RET (ret proto-oncogene): PMID 12914250
- PDXK (pyridoxal kinase): PMID 19356691
- CASP8 (caspase 8): PMID 18571097
- BDNF (brain derived neurotrophic factor): PMID 8635431, 8821376
- NTRK2 (neurotrophic receptor tyrosine kinase 2): PMID 8635431, 8821376
- CAT (catalase): PMID 15245787, 15752349, 17383094, 18096215
- SLC8A1 (solute carrier family 8 member A1): PMID 20888801
- PTK2B (protein tyrosine kinase 2 beta): PMID 16600505
- CCR8 (C-C motif chemokine receptor 8): PMID 17181556
- AQP4 (aquaporin 4): PMID 20886625
- VEGFA (vascular endothelial growth factor A): PMID 17533168
- SCN8A (sodium voltage-gated channel alpha subunit 8): PMID 19306853
- PTGS2 (prostaglandin-endoperoxide synthase 2): PMID 18988310
- EIF2S1 (eukaryotic translation initiation factor 2 subunit alpha): PMID 15003282
- JUNB (JunB proto-oncogene, AP-1 transcription factor subunit): PMID 7984056
- GRM5 (glutamate metabotropic receptor 5): PMID 17634364, 18774262
- SSTR5 (somatostatin receptor 5): PMID 18951627
- CASP1 (caspase 1): PMID 18571097
- DMD (dystrophin): PMID 20886625
- ANK3 (ankyrin 3): PMID 19306853
- JUN (Jun proto-oncogene, AP-1 transcription factor subunit): PMID 7984056
- JUND (JunD proto-oncogene, AP-1 transcription factor subunit): PMID 7984056
- CASP3 (caspase 3): PMID 16679645, 18571097
- NOS2 (nitric oxide synthase 2): PMID 20149694
- GRM1 (glutamate metabotropic receptor 1): PMID 15058486, 17446080
- ABCC2 (ATP binding cassette subfamily C member 2): PMID 16504477
- SSTR2 (somatostatin receptor 2): PMID 18951627

Therapeutic target genes (3):
- CAT (catalase): PMID 15245787, 15752349, 17383094, 18096215
- EPO (erythropoietin): PMID 16679645, 17166730
- IL1RN (interleukin 1 receptor antagonist): PMID 19010416

Disease: Status Epilepticus
Identifier: MESH:D013226
